Organism: Xenopus laevis
Source: Gene Ontology annotations
Aspect: molecular function
Evidence codes: IEA electronic annotation

Genes annotated directly: enables, IEA (4):
wars1.L wars1.S wars2.L wars2.S

GO term: tryptophan-tRNA ligase activity
Catalysis of the reaction: ATP + L-tryptophan + tRNA(Trp) = AMP + diphosphate + L-tryptophanyl-tRNA(Trp).
Identifier: GO:0004830
Synonyms: tryptophanyl-tRNA synthetase activity
Parent terms: is a aminoacyl-tRNA ligase activity
